Organism: Homo sapiens
Source: ChEA3 tissue library, cervix
Content: genes co-expressed with the factor in samples of this tissue

Co-expressed genes (300):
ZNF552, SEPTIN7P2, ZNF17, PRKAB1, ANXA2R, FNBP1P1, METTL2B, TADA2B, ZNF432, PDE6A, ZNF264, ZNF782, SAR1B, C12orf60, RP11-849H4.2, DNM1P46, AC007040.11, RP11-153M7.3, DYNC2LI1, IFT22, ZNF3, RP11-542C16.2, UGT1A1, AL354828.2, CPAMD8,
RP11-74M13.4, LAMB4, C4orf36, FREM2, ZNF101, COX18, GNRHR2, GFRA1, CALM2P2, NUP42, DMGDH, COL28A1, AC004076.7, TAF8, SKA2P1, NBEAP1, KANK3, ZNF573, THAP6, GPR4, RAMP3, PDE1B, SUCLG2P4, RASL10A, UGT2A1,
SEPTIN14, EXD1, BEST3, LRRC37A5P, EPB41L4A, KNG1, GABPB2, RP11-457M11.6, AIRIM, HERC2P5, LGALS14, PRORY, TTLL10, ABCC13, AC138517.6, TYW5, BCAS4, AC092933.4, FAM197Y2, AC068044.1, HERC2P8, CTD-2349B8.1, INSL3, MCHR2, DFFA,
ZNF250, SLC39A5, KRTAP5-4, MYH13, CH17-125A10.1, ZIC4, RP11-417N10.5, RELN, AC126365.1, OR7E21P, SNX18P14, CCDC60, WFDC11, RBMXP2, MYH4, SNX18P12, ACSBG1, MRO, RAC1P4, SPTSSB, ATP12A, POLN, RP11-262D11.2, RP1-140J1.4, KRT8P24,
HAVCR1, RP11-274B21.12, MAGEB10, KRT18P51, HNRNPABP1, HNRNPA1P43, YIPF4, DSCAM, PPIAP13, RP11-805F19.4, ZFP2, RP4-673D20.3, CATSPER2, NOTO, RPS11P6, MBD5, GLYATL2, CLN8, NOXO1, LLNLF-173C4.1, ZNF114, ZNF487, ZNF519, FSD2, GDPD1,
LRRC43, SRP72P2, KANSL1L, NRL, CTC-559E9.6, GOLGA2P9, NSG1, RPL12P42, ZNF440, NPM1P27, RPH3A, CCDC144NL, GDF5-AS1, SSTR2, PPP1R14BP2, TSPAN19, GFRAL, AC008132.13, ALOX12P2, AC098614.2, BHMT, IQCN, LRRTM4, LRCH3, C2orf92,
ILDR1, ZNF726, SLC19A3, PREX2, CYCSP35, ZNF8, TLR7, PMCHL2, EEF1A1P5, BCAS3, TEKT3, BDKRB1, RGS11, ING5, CLCN3P1, TUBA5P, TRIM61, GP2, CELP, NRROS, SNX29P2, SUN3, P2RX2, TFDP2, PCP4,
LRTOMT, AC006486.9, ZNF540, TRIM69, LRMDA, SLC30A8, CTB-50L17.14, BMS1P17, ZNF99, RAD9B, LRRD1, RP11-229P13.2, NLGN4Y, GCC2, GRAMD4P3, TRUB2, CRIPTO, FAM180A, RP11-553P9.1, TMEM67, TTPAL, COL9A1, IL17RE, CSKMT, RP11-756P10.3,
ILKAP, POU5F1B, ABRAXAS1, FANCD2OS, RP11-302B13.1, KCNB1, RP11-648O15.1, EPHA10, B3GALT1, AC145141.1, TMC1, CHST12, NIBAN3, RP11-58E21.1, AC136289.1, OLA1P2, DTNA, PPM1D, CNTNAP2, IDI2, SHANK2, OTUD6A, ZNF875, C1orf50, PTPN7,
PLA2G4D, ASB3, PLEKHB1, ZNF485, ZNF383, CRCP, DCC, TARS3, ZNF439, SLC35E2A, SMUG1, POLR2J4, KRT8P18, RNF32, CTC-429P9.4, ZNF829, GSG1, VSIG1, CTD-2554C21.2, E2F5, SLC27A5, RP11-231P20.6, ZNF83, NPAP1P2, CCDC192,
SLC44A4, SLC25A34, PCDHB16, HTN1, CLUL1, FSD1, ADCY1, GTPBP10, FER1L5, MTND1P10, TMEM116, RAB3D, HMGN2P3, CEP112, KCNA7, NAP1L1P1, KRT8P11, DNAI4, CXCR5, BMP4, TRAPPC2, CCDC125, TMEM86A, BCAS1, RP11-2I17.1,
AC074019.2, ZNF677, ZNF765, GREB1, SHH, TRIM37, CIART, DFFB, AC027612.3, RP11-455G16.1, L2HGDH, IRAK1BP1, CTD-2331H12.8, OPA3, RAB36, SLC35D4, PLPPR3, NDUFA9, ACSM3, DZANK1, ZNF561, QTRT2, CFAP299, GALNT16, GPR27

Transcription factor: ZNF543 (zinc finger protein 543)
